Transcription factor: ZNF266 (zinc finger protein 266)
Species: Homo sapiens
Database: ChEA3 tissue library, prostate
Content: genes co-expressed with the factor in samples of this tissue

Co-expressed genes (300):
SRSF5, CDK5RAP3, CAPS, ZNF251, CPT1B, ZNF558, AP1G2, CCDC159, BHLHE41, ATG14, STAT2, ENGASE, ZNF248, SETD4, CCNL2, STRA6, FER1L4, DCAF5, ARGLU1, APOBEC3G, MSMP, SHFL, CEP95, RBM6, PILRB,
RP11-272G22.2, LUC7L, MUC5B, UNC13D, ENDOV, MSANTD2, IKBKB, LPIN3, STK36, RBM39, ZNF700, ENTPD6, NSUN5P1, ANKZF1, OSBPL7, RECQL5, MANSC4, HOOK2, MICALL2, NPEPL1, DDX42, DRAXINP1, NHLRC3, NPIPA1, RBM25,
PAEP, HERC2P2, IRF9, PRPF39, ZNF83, OGT, STX16, HSH2D, GBA2, ZNF7, STOML3, SUGP2, ALOX5AP, HPS4, ZSWIM8, TMC4, GOLGA8B, CDRT4, HEXD, OFD1, LOXL1, HERC2P9, CCDC40, STAG3L5P, FAM9A,
L3MBTL1, SRSF6, RABL2B, ANKDD1A, AHSA2P, ANOS1, GSTM2, COL6A1, CREBZF, ZNF559, TRIM52, LLNLR-271C9.1, WASH2P, PODXL, MARK2P11, ZNF224, QTRT1, TOP6BL, KRT85, KHDC4, ARFGAP1, PHKA2, PLPP5, PXDN, CHKB,
UPF3A, NPEPPS, KRT86, NFATC4, SEMA4C, PARP10, TTLL3, TSPOAP1, PLAU, LUC7L3, RBM5, REC8, UBE2G2, CFAP44, HLA-DRB8, COL6A2, LGALS3BP, DDX5, ZNF692, KANSL3, PLEKHH2, RGL3, GSDMB, RP4-800G7.2, GOLGA6L4,
RGP1, CALCOCO1, ZACN, HDAC7, SPRY4, AGAP6, NADSYN1, N4BP2L1, ALG13, CSAD, WSB1, ENOSF1, CCDC9B, COL5A3, KRT75, CNTNAP3B, CLK4, CDC16, CH507-9B2.9, GTF2IRD2B, INAVA, TYK2, POFUT2, ELMOD3, AC060834.2,
ZNF133, SMOC1, TRAF5, COG1, ZNF10, GPR173, P2RX4, HDAC6, SFSWAP, ARSD, LY6G5B, CTB-60B18.15, HOXB3, FAM13A, PDGFB, SLC27A1, SLC5A12, CCDC57, ECHDC2, DCAF4, CALCOCO2, LMBR1L, TMSB4X, CCT6A3P, KLC4,
TARBP1, PCMTD2, OBSL1, HOXB5, ZNF444, CDK10, CCDC191, MAPK8IP3, SRSF11, WDR13, PDE8B, LPAR6, TIA1, GABBR1, PLCG1, PABPN1, PIK3C3, ANKS3, ANO1, RP13-104F24.1, CIRBP, SLC26A6, PMEPA1, PNISR, FNTA,
HGSNAT, GSAP, MLPH, FSTL1, SLC25A27, NBPF15, NKTR, IFT27, GATAD1, GUCY1B2, ROS1, ZNF333, ATG16L2, GGA1, LENG8, NPIPB5, SLC2A10, PPIL2, GDPD5, PSEN1, DKK1, GTF2IRD2, ADGRF5, MBTD1, TSPAN6,
VSTM5, MZF1, METTL3, LCP1, SLC23A2, TTC14, TBC1D3L, TLE2, HSF4, DGKD, HNRNPH1, ADPGK, ZNF814, PRKY, CAPRIN2, FAM156A, YJEFN3, ZNF439, RP13-104F24.3, DMRTC1B, COG3, TMUB2, HERC2P3, CBFA2T2, NREP,
GOLGA8A, CTD-2521M24.13, IFI44L, SECISBP2, UNK, STX1A, GSDMD, OAS2, ZNF875, CUL7, SLC51A, MALT1, KRT79, CPAMD8, NINL, TRIM38, ZNF559-ZNF177, PPP1R1B, XAF1, N4BP2L2, RPAIN, PARP9, BTN3A1, SLC5A1, BTN3A3,
ERAS, ABCD4, AK3, PRAC1, TNFSF10, MX2, GOLGA8N, EFHC1, ETV4, MST1, DMAP1, DENND2A, KDM3A, OSCAR, SPIDR, MAU2, SEC31B, SPTSSB, SALL4, PARP14, AKAP12, GALNT6, SH2D3A, NEBL, PNN
